Organism: Xenopus laevis
Source: Gene Ontology annotations
Aspect: biological process
Evidence codes: IEA electronic annotation

Genes annotated directly (3):
- plxna3.L (plexin A3 L homeolog): acts upstream of or within, IEA
- plxna4.L (plexin A4 L homeolog): acts upstream of or within, IEA
- plxna4.S (plexin A4 S homeolog): acts upstream of or within, IEA

Further genes annotated to more specific terms (9):
- agtpbp1.L (ATP/GTP binding carboxypeptidase 1 L homeolog)
- foxb1.S (forkhead box B1 S homeolog)
- foxp2.L (forkhead box P2 L homeolog)
- sall1.L (spalt-like transcription factor 1 L homeolog)
- sall1.S (spalt-like transcription factor 1 S homeolog)
- sall3.L (spalt-like transcription factor 3 L homeolog)
- sall3.S (spalt-like transcription factor 3 S homeolog)
- sall4.L (spalt-like transcription factor 4 L homeolog)
- sall4.S (spalt-like transcription factor 4 S homeolog)

GO term: telencephalon development
The process whose specific outcome is the progression of the telencephalon over time, from its formation to the mature structure. The telencephalon is the paired anteriolateral division of the prosencephalon plus the lamina terminalis from which the olfactory lobes, cerebral cortex, and subcortical nuclei are derived.
Identifier: GO:0021537
Synonyms: cerebrum development
Parent terms: is a animal gross anatomical part developmental process; part of forebrain development
Child terms with annotated genes: subpallium development (1); olfactory lobe development (7); telencephalon cell migration (1)
